D-gluconate metabolic process
Macaca mulatta, Gene Ontology annotations

The chemical reactions and pathways involving D-gluconate, the anion of D-gluconic acid, the aldonic acid derived from glucose.

Identifier: GO:0019521
Synonyms: D-gluconate metabolism
Parent terms: is a carbohydrate metabolic process; is a monocarboxylic acid metabolic process
Aspect: biological process
Evidence codes: IBA biological aspect of ancestor

Genes annotated directly (1):
- IDNK (IDNK gluconokinase): involved in, IBA
